HSPD1
Homo sapiens, Enrichr library BioPlex 2017

Set type: proteins that physically interact with the named protein or belong to its complex
Resource: http://bioplex.hms.harvard.edu/

Genes (74):
PRAMEF17 SIRT4 TMEM70 SDR39U1 KLHL33 PUSL1 IDH3G ETFBKMT NSUN4 NIPSNAP3A TTC39B ACSF2 SLC25A39 BCAT2 RASL10B CTSH TFB1M METTL17 IBA57 MRPL4 TRMT2B QTRT1 FAHD2B GORASP1 TRMU
MRPL16 TRIM43 HDHD5 NARS2 LRRC28 RPUSD3 SLC25A41 MRM2 THBS3 NDUFS7 FBXO17 FBXO15 NEU4 YARS2 GTPBP8 HARS2 DKK3 PDK3 YBEY TRMT1L NUDT19 OXCT2 ALOXE3 DARS2 BPHL
ACSF3 GLB1L3 MTG1 METTL8 SIRT3 TRUB2 MRPS30 FOXRED1 SLC25A43 TRIB2 OXNAD1 DCAF4 FECH MRPL37 GSTK1 ACSS1 TAFAZZIN PUS1 DCAF5 ABHD18 ATP5PB MTG2 GFM1 MARS2
